Regulator: CDX1 (caudal type homeobox 1)
Species: Homo sapiens
Database: RegNetwork

Targets (10):
IRF2BP2 CEBPA DSC2 TBP PTGS2 KRT20 POSTN PCNA LEF1 PPARG
